Cell type: Dn cells, Thymus
Species: Mus musculus
Database: singleCellBase
Papers: UHRF1 Controls Thymocyte Fate Decisions through the Epigenetic Regulation of EGR1 Expression
Tissue: Thymus

Markers, PMID 32358021 (2):
- Hes1 (hes family bHLH transcription factor 1)
- Il2ra (interleukin 2 receptor, alpha chain)
